Gene list: microtubule plus-end binding
Species: Homo sapiens
Database: Harmonizome dataset GO Molecular Function Annotations 2025
Description: Interacting selectively and non-covalently with the plus end of a microtubule. (Gene Ontology, GO_0051010)
Link: http://amigo.geneontology.org/amigo/term/GO:0051010
Set type: molecular function
Association: gene-molecular function associations from curated gene annotations
Measurement: association by literature curation

Genes (20):
- CLIP2 (CAP-Gly domain containing linker protein 2)
- NUMA1 (nuclear mitotic apparatus protein 1)
- FBXW11 (F-box and WD repeat domain containing 11)
- TTBK2 (tau tubulin kinase 2)
- CLIP4 (CAP-Gly domain containing linker protein family member 4)
- KIF18A (kinesin family member 18A)
- CLIP1 (CAP-Gly domain containing linker protein 1)
- MAPRE1 (microtubule associated protein RP/EB family member 1)
- DST (dystonin)
- KNSTRN (kinetochore localized astrin (SPAG5) binding protein)
- TBCB (tubulin folding cofactor B)
- MAPRE2 (microtubule associated protein RP/EB family member 2)
- KIF2C (kinesin family member 2C)
- CLASP1 (cytoplasmic linker associated protein 1)
- MAPRE3 (microtubule associated protein RP/EB family member 3)
- PROC (protein C, inactivator of coagulation factors Va and VIIIa)
- CLASP2 (cytoplasmic linker associated protein 2)
- CLIP3 (CAP-Gly domain containing linker protein 3)
- STIM1 (stromal interaction molecule 1)
- PAFAH1B1 (platelet activating factor acetylhydrolase 1b regulatory subunit 1)
